Organism: Homo sapiens
Source: Harmonizome dataset DepMap CRISPR Gene Dependency
Set type: cell line
Association: gene-cell line associations by sensitivity of cell line to gene knockdown
Measurement: relative cell proliferation

Genes (1448):
LYSMD4, KLHL5, PACRGL, ECHDC1, IQUB, UBE2E2, LMX1A, MPPED2, KATNAL2, ZNF547, ZNF837, ZNF286A, SAT1, HMGB4, SH3GL2, TMEM42, KLRD1, SPEM2, GBP7, YIPF4, EPB41L4B, TNP2, ZDHHC4, SERPINB8, R3HDM4,
HYAL4, PUS10, VAX1, SCIN, GADL1, ITGA2, C11orf16, CCDC198, PDZRN4, DPP4, YIPF1, CCDC68, FABP7, SPATA9, TYK2, TNFRSF10C, CTXN2, TPD52L1, USP46, MTNAP1, TTC23L, RFTN1, SPAM1, METTL4, TTC8,
ZNF165, RDX, MYPN, BST1, EFNB2, MIPOL1, C6orf58, HEMGN, CHPT1, NTAQ1, CAMK2D, ZNF57, BIRC3, SMIM20, MAJIN, FBXL4, SCN7A, PIK3R3, SYT4, CASP3, GALNT5, SENP8, KICS2, GLT1D1, UBE2D2,
CCDC172, DCANP1, KCNA4, SLC39A8, MORN2, MIA2, SLC25A40, AGR3, MARK1, TBATA, DESI2, GGA1, DRC2, TAS2R13, ZNF782, ST6GALNAC2, ZNF480, PTCH1, MAP2K4, EFHB, CCNA1, TAS2R7, CACNG3, BANF2, ZNF682,
DEPDC7, PYGO1, TOGARAM2, SCAPER, VEPH1, S100A10, NOSTRIN, CCDC88A, IFI27, ZNF214, PARP16, ARFGAP3, SCN10A, SH3BGRL2, STX3, NMI, RLN1, CERKL, TAS2R19, RD3L, CEP126, NANP, ZNF385D, ZNF880, UBE2B,
ZNF383, CYP2C8, BBS4, TRAPPC6B, STAM2, SCEL, ZNF404, SLIT2, PEBP4, RNASE2, SMIM8, ARL6, TFPI, MAGEB1, SIRT4, GJA10, PNLIPRP1, DORIP1, EML4, TEK, OOSP2, ZNF268, CA13, SLC39A12, RNF133,
TMEM237, GZMM, PRAME, ZNF189, DMC1, SERPINC1, MPP1, PIAS2, SGPP2, STAT4, GLYATL2, PLD5, CTSA, TMEM182, C4BPB, PACC1, ARSJ, ZNF510, CLCN1, HDGFL3, ABCA10, IL27, PANK2, SPDYA, WDR5B,
ERVFRD-1, SLC30A6, PIWIL1, DPEP1, MAP2K5, MYF6, SMIM13, DEFB116, PITPNC1, MBD3L1, PVALB, NUCB2, MOB3B, AKAP3, SUV39H2, LBHD1, CD180, KDM4C, DNAAF6, VN1R2, TTL, VGLL3, FAM169A, SPATA31G1, PRR19,
CMTM4, ZNF222, ZNF426, NAP1L4, PTAFR, FOLH1, SLC6A4, ARHGAP24, WDR47, FKBP7, CCDC186, C12orf42, ANKMY2, DCBLD2, LEAP2, OPALIN, ZYX, CSRP1, OTOR, SNX6, CCDC70, TCEANC2, DYRK4, COMMD1, KRTAP19-1,
SAXO2, SPINK14, MOAP1, STOM, LEKR1, ITGB3BP, SNRK, PGM2L1, LIN7A, FAM220A, GRIK1, PLEK, AK1, WWOX, DDAH1, SPATA18, FRMD3, TREM1, CALN1, DMTN, SPA17, RNF180, FSHR, ALDH1L2, SPRED2,
PLA2G5, IL37, RGS7BP, ITGA1, ZNF248, PCDHGB1, CEACAM5, MTERF1, SNX30, ANTXR1, RAB5A, CYLC1, UTP14C, NTS, ZNF709, KLF1, ZC3H11D, RAB12, IL1RAPL2, ZNF483, SLC35F5, SNX1, ADARB1, TAS2R42, FLVCR2,
TDRD10, GABRG1, PRR5L, CLXN, EFCAB13, SEC14L2, PSG1, CRIP3, SLC28A2, BPIFC, CYSLTR1, SLC6A15, PPP1R42, LPAR3, PIGF, ZNF660, KRTAP5-5, KLHL32, FUNDC1, ZNF160, ZBTB37, SCAND3, SEPTIN4, KRT12, EPPIN,
TPH1, SMAD2, AP4S1, TIMD4, A4GNT, RNFT1, DBF4B, TMT1B, CCNB3, SLC25A25, ZNF223, CCDC138, CACNG1, GIMAP8, AGBL3, THNSL1, SYNC, PGBD4, ATXN3L, HOXC6, SAMD4A, AKNAD1, RO60, IGLL5, SAT2,
RAD18, SPMIP7, RBMS1, KRT24, FRMD4B, DCUN1D4, SYCP1, ENTPD1, NT5C3A, TCN2, FAAH2, NUCKS1, NEMP2, ZBED11, SLC46A2, GLRA2, C3orf62, MORN5, SLCO6A1, CIDEC, ZUP1, GTF2A1L, TRIM23, BARHL2, ZNF594,
FAM135A, GCA, VCF1, REG4, FERRY3, GOLGA7B, KIF3B, CCDC91, LRRC40, ZNF529, CDADC1, ERP44, IL31, C2orf15, AMDHD1, TMEM45B, GLO1, CYP2D6, TMEM144, PHACTR2, TAS2R39, HS3ST5, PRRT2, ANKRA2, PCDHGC4,
CDKN3, GRIA2, RPRD1A, CYP2B6, RSPO4, PKP1, VN1R1, RFESD, BEX3, ITPRIPL1, PLCL2, PRKAG2, GPR139, FXYD4, UGT3A2, TBC1D5, SYT14, SMAP2, CCDC90B, HSDL1, A2ML1, SCN3A, TASL, EIF4E1B, STAP2,
SYTL2, RAD21L1, ZBBX, PIR, FGF11, CABCOCO1, NEK5, SAMD9L, ST8SIA2, CRTAM, ANGPT1, SH3BGR, DHCR7, ZNF358, ZNF75A, RGS4, ZNF418, SLC25A45, CFAP36, STRBP, LIPJ, HYKK, PCDHGC5, CAPZA2, LPCAT2,
CROT, MARCKSL1, FEZ1, BIRC7, TAS2R46, ABCA6, PHLDB2, LCE4A, KLB, SPAG9, PJA2, CATSPERE, SGCD, CD3E, ADAM10, ZG16, VAMP8, TNMD, LIPA, LBH, SMPX, TLR6, C8orf58, DSC3, TMCO2,
CHL1, DEF6, PPP1R17, EPO, MBD4, EEF1AKMT1, C6orf89, ZCCHC10, METTL6, CMC2, RNF167, CFAP184, PAK1, KHDRBS3, BIVM, HSPA12A, CD9, TRIM17, CYP4F12, KDM1B, S100B, CPA6, ZNF641, METTL9, DAP,
CCL7, CYP4Z1, MAPK1IP1L, KRT13, KIF3A, QTRT2, HOXB2, HAPLN1, VGLL2, C10orf120, NRCAM, ZNF749, IMMP2L, CDCA7L, FHL2, CD19, PRKG1, SELENOK, KRT1, CHD9, DMP1, ADGRE3, ARMCX3, CTNNAL1, SLC35E3,
CRP, TXNDC12, NSFL1C, RIPOR2, RCN2, TMEM135, TCAF1, CEP19, MUCL1, DMD, LRTM1, LEMD1, LRRC28, SETDB2, TNFRSF10A, KANK4, CHRNA7, PANK1, EN1, SPMIP5, ARID5B, VPS50, NPVF, ATPAF1, ZNF112,
MAOB, IL2RA, DESI1, GAN, ZCCHC3, KRTAP3-2, IFI30, CRYBB2, APOL5, ATP5MJ, FAM228A, NEK10, CLN5, CDKL5, SNRPN, KRT10, PPP3CB, MRPL30, GDNF, CEP57L1, CLGN, NTMT2, SLC19A2, ZNF442, USP30,
ME1, HFM1, DDX19B, PABIR3, TOB1, MUC1, TAS2R20, IQCB1, ARHGAP32, ARMCX6, LMAN2L, MAGEC3, SLFN5, ARMH1, IMPG1, PLAU, SH2D3A, PLS1, TMEM71, GSDMC, SIGLEC12, MEA1, PIMREG, CUTC, RBAK,
ZNF841, C7orf33, PTHLH, PMCH, ZNF493, TNNI3, CAAP1, FAM114A2, DNAAF4, GDAP2, OSBPL10, HMGN4, ZFP57, MROH9, IL21R, FYB2, PSORS1C1, NXPH3, CSNK1G3, PRR14L, CCR4, ENTR1, NECAB2, GSTM2, ADAM9,
C16orf96, EPS15L1, ITGA11, RNF182, GABRA1, BPIFB4, KERA, CHEK2, SLC25A24, ZRANB1, ARHGEF38, PACRG, PSG11, INPP1, PRLR, NABP1, CNRIP1, SESN3, SNTG1, HOXD3, FAM120AOS, CCDC77, ARL6IP1, ZNF501, RPA4,
PTPN2, LCORL, C6orf163, CD302, ST7L, AEBP1, SMIM21, ZNF530, SSX5, IL2, SMIM19, RFX4, PCMTD1, ARSK, CFH, IFTAP, DDX50, IFIT1, NCKAP5L, AHSA1, FAM217B, NAP1L2, PLEKHB2, KRCC1, CCDC38,
HOXC4, KCNIP4, CCL17, GINM1, NWD2, MAPK8, ZFAND6, WDFY1, ENTPD2, LUZP4, DCAF10, PPM1K, ZNF211, LEPROT, TRHR, C1GALT1, CD1E, NEK4, KRTAP11-1, ICAM2, RBPMS, HNRNPH3, ANKK1, MVB12A, TAF4B,
USP16, ENPP3, NTRK2, BAG5, LRRIQ3, FAM181A, FKBP5, PDE6H, SHLD1, USP40, C1orf185, METTL21C, ADAMTS10, F8, RWDD2B, ZNF714, OMD, TBC1D32, SH2D4A, N4BP2L2, RGS13, NHS, MCF2L2, PRELP, GUCA1B,
SLC35B3, TNFSF12, CAMK2N1, WDR76, GSTA5, CAMK2G, SLC7A13, PTPN4, CRX, ME2, TMIGD1, TCEAL1, ARL5A, FAM167A, SRSF5, REEP1, IL18RAP, CTSO, PAGE1, MYH3, SYT1, CALB2, DNAJB2, SERPINA7, CGGBP1,
CRIPT, FBXO43, CCNDBP1, UBQLNL, ZNF354A, ZNF737, HLA-DMA, CBLC, ANGEL1, TCTN3, EIF1B, SULT2A1, IQCF1, EXOG, SYT2, TRAM1L1, DPF3, CCDC121, PSG6, TEX19, CXCL11, SFXN3, CYP1A1, CPVL, PCDHB16,
NKX1-2, ZNF780B, RGS21, MKNK1, CDH1, CIMAP3, SYCE1L, PABPC5, MCPH1, PRR11, WFDC6, LMOD3, LTF, PLPPR1, DDX17, CPA5, SAA4, NUDT9, PPID, CCDC122, KRT83, FCRL4, TSLIG2, NAT2, ZDHHC23,
ZRANB3, TNFSF8, ZNF296, EXTL2, MAGEA1, HS3ST3A1, ZNF669, TMEM61, KRTAP24-1, KCNAB3, MMAB, HMGXB4, PLOD2, PSMD5, CMA1, AP3S1, CRMP1, SLITRK2, KLRC1, CLCA1, CYP4F11, FSCB, KCNA2, GABRA2, CRYZ,
ACSM3, CCDC112, KRT9, CYP2C18, ZNF439, MTFR1, MME, ZNF157, PTGS1, MDFIC, ZNF215, ZNF543, CGAS, C4orf17, ZFP62, MTDH, PSME3, KLK2, TARS3, HMGN3, BABAM2, POLR3GL, CDC42EP1, GPSM3, RLIG1,
GGA2, FHL3, TAS2R5, PTGR1, SHROOM4, TIMP4, TBCEL, KRTAP4-9, TMC5, NDUFS6, MIER1, SGIP1, ZNF684, FAIM, GALK2, COMMD8, SPMIP3, SCGB1D4, FBXO44, METTL23, CHD1L, TAF7L, MTMR8, HESX1, APAF1,
CYSLTR2, TMOD2, MAGED2, GATAD1, ATP2A1, WASF2, FBXO25, PPM1M, KCNAB1, S100PBP, BEND6, ERAP2, TRPM1, ZPBP, NCOA1, SETD4, PON3, SLC9C2, SPATA32, GHITM, IL1A, KPNA4, PAM, MOV10L1, CZIB,
MTERF2, NCKIPSD, KIAA0753, NXPE3, RWDD1, NIPSNAP2, SELENOV, SLC9A9, NARF, CAVIN4, RRAGD, KPTN, IL36RN, CCDC30, TM4SF5, DPPA4, EIF4G3, GNB4, RNASET2, SRPX2, ZNF266, MUCL3, CD101, TM9SF4, APOF,
ZG16B, CDR2, ZFP92, CUTA, FCGR2B, PLPP4, SUSD5, TSC22D4, STK17A, NT5C2, MMEL1, ZC2HC1B, MOXD1, XPA, ASPH, TCEAL7, ARHGAP30, IL22RA1, MGAT4A, UGGT2, FBXL6, C2orf78, SRGAP3, PARP8, LDHB,
SPP1, LIPK, CAB39L, USP4, MS4A13, SMPDL3B, SIRPD, TATDN2, MTMR2, ZNF430, IFI44L, STX7, DEFB129, CD1B, FAM47B, LYVE1, ZNF564, TLK1, TMBIM4, MAGEH1, ARPP21, FGGY, PTS, VWC2L, MT4,
ARL3, BARX2, IHO1, PNMA2, DRG1, CDIP1, RNF139, ZNF681, GGCT, APOL1, FCER2, FGF21, POF1B, S100P, PTER, DEPDC1, OTOL1, PPP1R15A, CAST, LYRM2, RGS22, PPL, ERCC4, SPOP, OPRPN,
EFCAB5, MMD, ALPP, SNTN, TINAG, GPR52, CCNB1IP1, RTL4, TBC1D8B, RALGPS1, SHOC1, ZNF844, ZNF436, TNFSF13B, TBC1D9, TBC1D19, GID8, RNF2, SERPINB6, ERLN, SLC22A15, KIAA1328, TBC1D17, CORT, DPM1,
SPANXN3, EVX2, CTAGE1, LPP, C1orf21, CCDC97, UBXN10, WFDC10A, DSC2, TIGD6, OAT, APOBEC2, PNPO, MANEA, TMEM256, RAB11A, ACP4, DTX3, ZCWPW2, NEXN, BBOX1, CCDC63, AP5M1, PON1, NPM2,
BCL10, ZFYVE16, LRRC57, IGIP, ERO1A, SLC6A6, CSPG5, GSTO1, CNTLN, CSF1, POLB, AKR7A2, CDKL3, GNLY, NFKBIL1, ZNF26, HDHD5, RCAN2, IFT57, ZBTB14, PCLAF, TNFRSF11A, TDP1, CP, MTHFS,
BACH2, SPHK1, KLHL4, NLK, LCA5L, ITSN1, MAGEA11, EYA4, CALCOCO2, CEP41, NXPE1, CXCR1, FGF18, TM4SF20, PIGU, P4HA3, DNAJB7, RAB3IP, TAS2R40, ZNF597, TRABD2A, KIF9, RABEP1, ZNF175, BCORL1,
FAM107B, CBX4, ARMC1, CIBAR2, VPS4B, TPM2, MEF2A, SERPINA6, CLRN2, RAD52, CHGA, CYP51A1, MUC16, BCL2A1, GLB1, IGFBP4, GAS6, SPIC, RASA1, EFCAB11, CACNG2, CFHR5, GPBP1L1, MX1, TMEM178A,
MTMR10, BACE1, FAM209A, PHF3, CD55, MUC7, SCOC, CST8, TXNDC9, RSPH14, CNBP, STMN2, GABRA6, CAPZA3, FOXN1, EYS, GAS2, GCNT2, SLC22A17, ZNF518B, LMBRD2, ATXN1L, FAM53C, ABCD2, CD48,
MFAP3, SEC14L3, SPIB, C3orf22, DLG3, STBD1, SMCO1, SGTA, SCG2, ADGRE1, DIPK1A, GBP5, HIBCH, SPATA6, ZFP1, PAGE4, LILRA5, CLCC1, ELOA2, RAB4B, CPO, HIKESHI, MAN2A1, RUNDC1, HOMER2,
TMEM167B, ZBTB40, LUC7L, NCOA6, MLF1, SEMA3C, ZNF425, PDZK1, PI4K2B, ZNF586, ACACB, TAC1, PALLD, MSANTD4, CAPNS2, NPY2R, GOPC, TULP2, PRKACA, HLA-DQA2, MCMDC2, AP4E1, ANGPTL3, ANXA3, PRRG1,
BZW2, SNX16, APLN, STX2, CIMIP2B, GSTA4, CCK, RDH8, MAMDC2, PXYLP1, EHF, THUMPD3, GIMAP5, RGS9, COCH, ZNF486, PRKAR2A, PCOLCE2, C17orf78, TSN, SP8, TMEM220, ZNF891, BRAF, SNX32,
DYNC1LI1, ZNF43, SNN, ANAPC16, FBXO32, ASAP1, C22orf31, RAD23B, SACS, DSPP, AKAP8, ZMYM5, MR1, CC2D2A, KRT82, KIAA1671, FKBP1B, EDEM2, MRFAP1, SSH3, CHST10, TLDC2, BEX4, CFAP70, ZBTB8A,
ZNF624, ZNF675, PRR9, DYDC2, TLR4, NRGN, DNAI1, GATA2, FAM20C, GARIN6, PAIP2, PCNP, AIMP1, ACSBG2, CIAO2A, RASGRP4, CEND1, HSBP1L1, FAM229A, ZNF410, PLCB4, PARP2, ZNF461, MYL6B, CYBB,
GHRL, RPL22L1, FAM162A, ZBTB1, APCDD1L, CXCL17, TJAP1, MLH3, PALS2, IVNS1ABP, MEI4, XAGE2, IL5RA, MRPL42, E2F8, HYDIN, PODXL2, EXOC7, KDELR3, GRM8, VPS26C, CRYGA, DNAI4, TLR5, ARL14EPL,
OCRL, DNAJC10, VAMP4, PWWP3B, PCDHGA3, ZNF555, CTIF, CAPRIN2, PDX1, POLQ, ACOT12, MACROH2A1, KCNA10, COMMD3, ZNF195, PINK1, DYNLT2, PSME3IP1, IFT38, STYX, MS4A10, ARPP19, C19orf67, LAIR2, MS4A5,
C2orf80, ATAD2, PHAF1, LRRC19, DCXR, PKNOX2, GSK3B, CNBD2, NGEF, ENTPD7, PPP1R14D, PRELID2, SLC71A2, RELCH, RNF217, ZFYVE9, DEFB1, DNAI3, CRTC1, CLCNKA, RNF10, RAB11FIP2, AFDN, HMSD, RUBCNL,
KCNK10, USP12, EPB41, STXBP6, HCAR1, CLEC4A, RAP1GDS1, TMC2, ZNF10, NHLRC3, MCOLN3, CIMIP1, GDPGP1, TMEM200A, ZNF776, RIC3, TNP1, TMEFF2, RIOK3, HCFC1R1, FRK, DACH1, DOK3, MGAT4D, AZIN2,
PCMTD2, GALNS, MMP1, TXN2, KRTAP9-9, TAAR1, TBXAS1, GCNT3, NAPEPLD, HSD17B14, CFAP47, ZNF500, AGO4, NF1, NANOGNB, CFAP44, TMEM184C, ABCB5, RFXAP, ATOH1, TIAM2, ADAMTS9, TCAIM, XRCC4, GPR37,
IER3IP1, KDM5B, TTC29, NIPSNAP3A, RAB21, ITIH2, CCT6B, OAZ3, HMOX2, KLF14, FBXW2, OXNAD1, KRTAP21-2, DAO, GLTPD2, NXPH1, COA8, C1S, SLC10A5, C22orf42, BCLAF3, TRIML2, UGDH, LHFPL1, SETMAR,
COLQ, HPS1, RGS11, RASSF3, CCDC148, APOBEC3C, TMEM126A, RNF181, SMCO3, CEP295NL, SPATA31E1, ENGASE, AIDA, PJA1, TMCO5A, PADI2, MPO, MGMT, ZNF2, CPXCR1, LRRD1, TRAFD1, SEC62, NME8, FSCN3,
HMGCL, KRTAP8-1, CCNE2, PRSS54, CLEC17A, CRISP1, MAGEB18, ABCC12, DAZL, UCK2, KRTAP4-5, PIGT, SOX2, ENPP1, RGL1, ZBTB48, MAK, HOXD8, VPS33B, BBS7, TYW3, SCGB1D2, SMCR8

Gene set: LS123
Colon Adenocarcinoma cell line (Cancer Dependency Map)
Link: https://depmap.org/portal/cell_line/ACH-000501
